Organism: Homo sapiens
Source: Rat Genome Database disease ontology annotations
Evidence codes: IAGP association of genotype and phenotype

Genes annotated directly (1):
- DRC1 (dynein regulatory complex subunit 1): IAGP from ClinVar; IAGP from OMIM; IAGP from ClinVar PMID:23354437; 1 more

Disease: spermatogenic failure 80
A spermatogenic failure characterized by multiple morphologic abnormalities of the sperm flagella, resulting in reduced or absent progressive sperm motility, that has material basis in homozygous mutation in the DRC1 gene on chromosome 2p23.3.
Identifier: DOID:0070579
Synonyms: SPGF80
Parent terms: is a autosomal recessive disease; is a spermatogenic failure
